# PMC6099942 F7

Organism: Homo sapiens
Source: Enrichr library PFOCR Pathways 2023
Set type: genes read from a pathway figure of a published paper
Resource: https://pfocr.wikipathways.org/

Genes (10):
- ACOX1 (acyl-CoA oxidase 1)
- CYP4A10
- CYP4A11 (cytochrome P450 family 4 subfamily A member 11)
- CYP4A31
- CYP4A32
- FASN (fatty acid synthase)
- NCOR1 (nuclear receptor corepressor 1)
- PPARA (peroxisome proliferator activated receptor alpha)
- SCAP (SREBF chaperone)
- TG (thyroglobulin)

Study: PMC6099942
